# Recurrent pneumonia

Organism: Homo sapiens
Source: Human Phenotype Ontology gene annotations

An increased susceptibility to pneumonia as manifested by a history of recurrent episodes of pneumonia.

Genes with this phenotype in their diseases (159):
- IL2RG: T-B+ severe combined immunodeficiency due to gamma chain deficiency (OMIM:300400, 1/3)
- STAT3 (signal transducer and activator of transcription 3): Autosomal dominant hyper-IgE syndrome due to STAT3 deficiency (ORPHA:2314, frequent); hyper-IgE recurrent infection syndrome 1, autosomal dominant (OMIM:147060, 68/72)
- CD3E: T-B+NK+ severe combined immunodeficiency due to CD3delta/CD3epsilon/CD3zeta deficiency (ORPHA:169160, occasional); immunodeficiency 18 (OMIM:615615, 1/1)
- COL11A2: otospondylomegaepiphyseal dysplasia, autosomal recessive (OMIM:215150)
- IGLL1: agammaglobulinemia 2, autosomal recessive (OMIM:613500)
- CFAP410: axial spondylometaphyseal dysplasia (OMIM:602271, 1/11)
- HYDIN: primary ciliary dyskinesia 5 (OMIM:608647)
- RNF168: RIDDLE syndrome (ORPHA:420741, frequent)
- STAT5B: Laron syndrome with immunodeficiency (ORPHA:220465, occasional)
- DDR2: spondyloepimetaphyseal dysplasia-short limb-abnormal calcification syndrome (OMIM:271665)
- SFTPC: surfactant metabolism dysfunction, pulmonary, 2 (OMIM:610913, 17/17)
- MED25: congenital cataract-microcephaly-nevus flammeus simplex-severe intellectual disability syndrome (OMIM:616449, 2/6); Basel-Vanagaite-Smirin-Yosef syndrome (ORPHA:464738, occasional)
- CCDC39: primary ciliary dyskinesia 14 (OMIM:613807, 5/11)
- RNU4ATAC (RNA, U4atac small nuclear): Roifman syndrome (ORPHA:353298, frequent); Roifman syndrome (OMIM:616651)
- FLT3LG: immunodeficiency 125 (OMIM:620926, 2/2)
- DRC1: primary ciliary dyskinesia 21 (OMIM:615294, 4/4)
- CAVIN1: congenital generalized lipodystrophy type 4 (OMIM:613327, 2/5)
- DOCK8: combined immunodeficiency due to DOCK8 deficiency (OMIM:243700, 8/11)
- IGHM: autosomal recessive agammaglobulinemia 1 (OMIM:601495, 10/19)
- MAN2B2: Congenital disorder of glycosylation, type 1EE (OMIM:621140, 1/1)
- RFXAP: MHC class II deficiency 4 (OMIM:620817, 3/3)
- DNAH11: primary ciliary dyskinesia 7 (OMIM:611884, 5/6)
- MOCS3: Molybdenum cofactor deficiency, type B2 (OMIM:621373, 1/1)
- STK4: combined immunodeficiency due to STK4 deficiency (OMIM:614868, 3/7)
- KPTN: macrocephaly-developmental delay syndrome (OMIM:615637, 2/9); Macrocephaly-developmental delay syndrome (ORPHA:397612, occasional)
- SLC35C1: Leukocyte adhesion deficiency type II (ORPHA:99843, occasional)
- SMARCD2: specific granule deficiency 2 (OMIM:617475, 4/4)
- ORC6: Meier-Gorlin syndrome 3 (OMIM:613803)
- CXCR4: WHIM syndrome (ORPHA:51636, frequent)
- DRC4: primary ciliary dyskinesia 33 (OMIM:616726)
- RNU4-2: neurodevelopmental disorder with hypotonia, brain anomalies, distinctive facies, and absent language (OMIM:620851, 4/11)
- RAC2 (Rac family small GTPase 2): immunodeficiency 73b with defective neutrophil chemotaxis and lymphopenia (OMIM:618986, 1/3)
- IGKC (immunoglobulin kappa constant): Recurrent infections associated with rare immunoglobulin isotypes deficiency (ORPHA:183675, occasional)
- IKZF2: ICHAD syndrome (OMIM:621234, 1/1); immunodysregulation with variable immunodeficiency and autoimmunity (OMIM:621233, 2/3)
- PEPD: prolidase deficiency (OMIM:170100)
- TNFRSF13B: immunodeficiency, common variable, 2 (OMIM:240500)
- ERCC6: cerebrooculofacioskeletal syndrome 1 (OMIM:214150, 3/3)
- TGFB1: cystic fibrosis (OMIM:219700, 8/21)
- PIK3CD (phosphatidylinositol-4,5-bisphosphate 3-kinase catalytic subunit delta): immunodeficiency 14b, autosomal recessive (OMIM:619281, 2/2)
- INPP4A: neurodevelopmental disorder with growth impairment, quadriparesis, and poor or absent speech (OMIM:621354, 1/1)
- ZBTB7A (zinc finger and BTB domain containing 7A): macrocephaly, neurodevelopmental delay, lymphoid hyperplasia, and persistent fetal hemoglobin (OMIM:619769, 3/12)
- RFX7 (regulatory factor X7): intellectual developmental disorder, autosomal dominant 71, with behavioral abnormalities (OMIM:620330, 1/14)
- RNU6ATAC: Mendez-Johnson immunoneurologic syndrome (OMIM:621585, 1/1)
- AP3B1: Hermansky-Pudlak syndrome 2 (OMIM:608233, 1/2)
- PGM3: PGM3-CDG (ORPHA:443811, frequent)
- GALNS: mucopolysaccharidosis type 4A (OMIM:253000, 1/1)
- CR2: immunodeficiency, common variable, 2 (OMIM:240500)
- BLNK: agammaglobulinemia 4, autosomal recessive (OMIM:613502, 1/1)
- DOT1L: Nil-Deshwar neurodevelopmental syndrome (OMIM:621265, 1/1)
- STK36: ciliary dyskinesia, primary, 46 (OMIM:619436, 1/1)
- CYBB: granulomatous disease, chronic, X-linked (OMIM:306400, 1/1)
- CD3D: T-B+NK+ severe combined immunodeficiency due to CD3delta/CD3epsilon/CD3zeta deficiency (ORPHA:169160, occasional)
- B3GALT6: Al-Gazali Syndrome (OMIM:609465, 1/1)
- PTCRA: immunodeficiency 126, susceptibility to (OMIM:620931, 2/2)
- IDS: mucopolysaccharidosis type 2 (OMIM:309900, 7/142)
- NKX2-1: Brain-lung-thyroid syndrome (ORPHA:209905, occasional)
- MTHFD1: combined immunodeficiency and megaloblastic anemia with or without hyperhomocysteinemia (OMIM:617780)
- ZNFX1: immunodeficiency 91 and hyperinflammation (OMIM:619644, 1/4)
- PKHD1: Autosomal recessive polycystic kidney disease (ORPHA:731, occasional)
- SIAH1: Buratti-Harel syndrome (OMIM:619314, 2/5)
- IKBKG: ectodermal dysplasia and immunodeficiency 1 (OMIM:300291, 1/1)
- ELFN1: Dursun-Ozgul neurodevelopmental syndrome (OMIM:621344, 1/4)
- RNF125: Tenorio syndrome (OMIM:616260, 1/6)
- FOXN1: Nezelof syndrome (OMIM:242700)
- ICOS: immunodeficiency, common variable, 2 (OMIM:240500); immunodeficiency, common variable, 1 (OMIM:607594)
- IRF4 (interferon regulatory factor 4): immunodeficiency 131 (OMIM:621097, 2/2)
- C3: complement component 3 deficiency (OMIM:613779, 2/2)
- CARMIL2: severe combined immunodeficiency due to CARMIL2 deficiency (OMIM:618131, 2/4)
- PKP1: Ectodermal dysplasia-skin fragility syndrome (ORPHA:158668, occasional)
- NHEJ1: Cernunnos-XLF deficiency (OMIM:611291, 3/3)
- POLA1 (DNA polymerase alpha 1, catalytic subunit): X-linked reticulate pigmentary disorder (OMIM:301220, 12/12)
- LEP: obesity due to congenital leptin deficiency (OMIM:614962)
- SMPD1: Chronic neurovisceral acid sphingomyelinase deficiency (ORPHA:618891, frequent)
- IGHG2: Recurrent infections associated with rare immunoglobulin isotypes deficiency (ORPHA:183675, occasional)
- MRAP: glucocorticoid deficiency 2 (OMIM:607398, 1/1)
- FBXW7: developmental delay, hypotonia, and impaired language (OMIM:620012, 3/35)
- COPZ1: severe congenital neutropenia 12 (OMIM:621439, 1/1)
- WDR1: periodic fever, immunodeficiency, and thrombocytopenia syndrome (OMIM:150550, 4/6)
- RFXANK: MHC class II deficiency 2 (OMIM:620815, 13/16)
- LTBP4: cutis laxa with severe pulmonary, gastrointestinal and urinary anomalies (OMIM:613177, 1/4)
- ARPC1B: platelet abnormalities with eosinophilia and immune-mediated inflammatory disease (OMIM:617718, 1/3)
- DST: congenital myopathy 29 (OMIM:621510, 1/14)
- CD19 (CD19 molecule): immunodeficiency, common variable, 2 (OMIM:240500)
- MASP2: immunodeficiency due to MASP-2 deficiency (OMIM:613791, 1/1)
- VPS33A: mucopolysaccharidosis-plus syndrome (OMIM:617303, 2/2)
- NBN: Nijmegen breakage syndrome (OMIM:251260, 6/11); Nijmegen breakage syndrome (ORPHA:647, very frequent)
- TNFRSF13C: immunodeficiency, common variable, 2 (OMIM:240500); immunodeficiency, common variable, 4 (OMIM:613494, 2/2)
- EGFR: inflammatory skin and bowel disease, neonatal, 2 (OMIM:616069)
- BTK: Bruton-type agammaglobulinemia (OMIM:300755, 15/21); X-linked agammaglobulinemia (ORPHA:47, very frequent)
- AASS: Hyperlysinemia (ORPHA:2203, occasional)
- NFKB2: Deficiency in anterior pituitary function-variable immunodeficiency syndrome (ORPHA:293978, very frequent); immunodeficiency, common variable, 10 (OMIM:615577, 3/4)
- TCF3: agammaglobulinemia 8b, autosomal recessive (OMIM:619824, 2/3)
- ALG12: ALG12-congenital disorder of glycosylation (OMIM:607143, 1/1); ALG12-CDG (ORPHA:79324, frequent)
- NCF2: granulomatous disease, chronic, autosomal recessive, cytochrome b-positive, type 2 (OMIM:233710)
- IL6ST: hyper-IgE recurrent infection syndrome 4A, autosomal dominant (OMIM:619752, 10/11); immunodeficiency 94 with autoinflammation and dysmorphic facies (OMIM:619750, 1/1)
- EXTL3: Skeletal dysplasia-T-cell immunodeficiency-developmental delay syndrome (ORPHA:508533, occasional); immunoskeletal dysplasia with neurodevelopmental abnormalities (OMIM:617425, 1/2)
- FCHO1 (FCH and mu domain containing endocytic adaptor 1): immunodeficiency 76 (OMIM:619164, 5/5)
- TBCD: Early-onset progressive diffuse brain atrophy-microcephaly-muscle weakness-optic atrophy syndrome (ORPHA:496641, very rare)
- WDR35: cranioectodermal dysplasia 2 (OMIM:613610, 1/2)
- IL21R: cryptosporidiosis-chronic cholangitis-liver disease syndrome (OMIM:615207, 4/4)
- DZIP1L: Autosomal recessive polycystic kidney disease (ORPHA:731, occasional)
- SERPINH1: osteogenesis imperfecta type 10 (OMIM:613848, 1/1)
- KCNJ6: Keppen-Lubinsky syndrome (ORPHA:435628, frequent); Keppen-Lubinsky syndrome (OMIM:614098, 1/3)
- PLOD1: Ehlers-Danlos syndrome, kyphoscoliotic type 1 (OMIM:225400); Kyphoscoliotic Ehlers-Danlos syndrome due to lysyl hydroxylase 1 deficiency (ORPHA:1900, very rare)
- TBX1: DiGeorge syndrome (OMIM:188400, 30/78)
- PLD4: Systemic Lupus Erythematosus 18 (OMIM:621369, 1/1)
- FMO3: severe primary trimethylaminuria (OMIM:602079)
- CLPB: 3-methylglutaconic aciduria, type VIIB (OMIM:616271, 1/5)
- CD247: T-B+NK+ severe combined immunodeficiency due to CD3delta/CD3epsilon/CD3zeta deficiency (ORPHA:169160, occasional); immunodeficiency 25 (OMIM:610163, 1/1)
- IDH1: Metaphyseal chondromatosis with D-2-hydroxyglutaric aciduria (ORPHA:99646, occasional)
- SPINK5: Netherton syndrome (OMIM:256500, 2/3)
- PURA (purine rich element binding protein A): Severe neonatal hypotonia-seizures-encephalopathy syndrome due to 5q31.3 microdeletion (ORPHA:314655, occasional)
- CFTR: cystic fibrosis (OMIM:219700, 8/21)
- TM2D3: neurocardiorenal malformation syndrome (OMIM:621379, 1/1)
- ITPR3: immunodeficiency 133 (OMIM:621254, 2/2)
- UNC119: idiopathic CD4 lymphocytopenia (OMIM:615518, 3/3)
- RELB: immunodeficiency 53 (OMIM:617585, 3/3)
- NME5: ciliary dyskinesia, primary, 48, without situs inversus (OMIM:620032, 1/1)
- CEBPE: specific granule deficiency 1 (OMIM:245480, 1/1)
- JAK3: T-B+NK- severe combined immunodeficiency due to JAK3 deficiency (ORPHA:35078, occasional)
- CD79B: agammaglobulinemia 6, autosomal recessive (OMIM:612692, 1/1)
- GNPTAB: mucolipidosis type II (OMIM:252500)
- NCF1: granulomatous disease, chronic, autosomal recessive, cytochrome b-positive, type 1 (OMIM:233700)
- FCGR2A: cystic fibrosis (OMIM:219700, 8/21)
- NDC1: neurodevelopmental disorder with achalasia, polyneuropathy, and alacrima (OMIM:621328, 2/7)
- CLXN: ciliary dyskinesia, primary, 53 (OMIM:620642, 2/3)
- USB1: poikiloderma with neutropenia (OMIM:604173, 4/6)
- ODAD4: primary ciliary dyskinesia 35 (OMIM:617092, 3/3)
- IGBP1 (immunoglobulin binding protein 1): corpus callosum, agenesis of, with impaired intellectual development, ocular coloboma, and micrognathia (OMIM:300472, 2/2)
- SETBP1: Schinzel-Giedion syndrome (ORPHA:798, very rare)
- LMNB1: microcephaly 26, primary, autosomal dominant (OMIM:619179, 3/7)
- DOCK2: DOCK2 deficiency (OMIM:616433, 2/5)
- CD27: lymphoproliferative syndrome 2 (OMIM:615122, 3/17)
- RFX5: MHC class II deficiency 3 (OMIM:620816, 7/8)
- LRBA: combined immunodeficiency due to LRBA deficiency (OMIM:614700, 1/5)
- DNAAF4: primary ciliary dyskinesia 25 (OMIM:615482, 1/12)
- ZNF341: hyper-IgE recurrent infection syndrome 3, autosomal recessive (OMIM:618282, 2/11)
- ALMS1: Alstrom syndrome (OMIM:203800); Alström syndrome (ORPHA:64, frequent)
- FBLN5: Autosomal recessive cutis laxa type 1 (ORPHA:90349, occasional)
- STIM1: combined immunodeficiency due to STIM1 deficiency (OMIM:612783, 1/3)
- SREBF1: hereditary mucoepithelial dysplasia (OMIM:158310, occasional)
- DOCK11 (dedicator of cytokinesis 11): autoinflammatory disease, multisystem, with immune dysregulation, X-linked (OMIM:301109, 1/4)
- LAT: severe combined immunodeficiency due to LAT deficiency (OMIM:617514, 3/3)
- WDR19: cranioectodermal dysplasia 4 (OMIM:614378, 1/2)
- RAC1 (Rac family small GTPase 1): intellectual developmental disorder, autosomal dominant 48 (OMIM:617751, 1/7); Microcephaly-corpus callosum and cerebellar vermis hypoplasia-facial dysmorphism-intellectual disability syndrome (ORPHA:500159, occasional)
- MEGF10: congenital myopathy 10B (OMIM:620249, 1/1)
- CYBA: granulomatous disease, chronic, autosomal recessive, cytochrome b-negative (OMIM:233690)
- EFEMP2 (EGF-like fibulin extracellular matrix protein 2): Autosomal recessive cutis laxa type 1 (ORPHA:90349, occasional)
- CCDC40: primary ciliary dyskinesia 15 (OMIM:613808, 20/32)
- ODAD2: primary ciliary dyskinesia 23 (OMIM:615451, 5/12)
- ADA: T-B-NK- severe combined immunodeficiency due to adenosine deaminase deficiency (ORPHA:277, frequent); severe combined immunodeficiency, autosomal recessive, T cell-negative, B cell-negative, NK cell-negative, due to adenosine deaminase deficiency (OMIM:102700, 2/2)
- NFKB1: immunodeficiency, common variable, 12 (OMIM:616576, 8/20)
- ODAD1: primary ciliary dyskinesia 20 (OMIM:615067, 5/15)
- WAS: Wiskott-Aldrich syndrome (OMIM:301000, 51/155)
- SMARCA2: blepharophimosis-impaired intellectual development syndrome (OMIM:619293, 1/14)
- TNFRSF11A: autosomal recessive osteopetrosis 7 (OMIM:612301)
- CYBC1: granulomatous disease, chronic, autosomal recessive, 5 (OMIM:618935, 1/1)
- LTBP1: Autosomal recessive cutis laxa type 1 (ORPHA:90349, occasional)
- TONSL: SPONASTRIME dysplasia (ORPHA:93357, occasional)

Genes in whose patients this phenotype was looked for and not seen (1):
- USP26 (ubiquitin specific peptidase 26): spermatogenic failure, X-linked, 6 (OMIM:301101, 0/2)

Further genes annotated to more specific terms (1):
- IFIH1 (interferon induced with helicase C domain 1)

Identifier: HP:0006532
Synonyms: Multiple pulmonary infections; Pneumonia, recurrent; Pneumonia, recurrent episodes; Pulmonary infection; Pulmonary infections; pulmonary infections, recurrent
Parent terms: is a Pneumonia; is a Recurrent lower respiratory tract infections
Child terms with annotated genes: Recurrent viral pneumonia (1)
